# GOMF_OXIDOREDUCTASE_ACTIVITY_ACTING_ON_METAL_IONS_OXYGEN_AS_ACCEPTOR

Organism: Homo sapiens
Source: MSigDB 2026.2.Hs, GO molecular function

oxidoreductase activity, acting on metal ions, oxygen as acceptor

Members (8):
- CP (ceruloplasmin)
- FTH1 (ferritin heavy chain 1)
- FTH1P19 (ferritin heavy chain 1 pseudogene 19)
- FTHL17 (ferritin heavy chain like 17)
- FTMT (ferritin mitochondrial)
- FXN (frataxin)
- HEPH (hephaestin)
- HEPHL1 (hephaestin like 1)

Exact source: GO:0016724
